GOBP_ATP_EXPORT
Homo sapiens, MSigDB 2026.2.Hs, GO biological process

ATP export

Exact source: GO:1904669

Members (8):
- ANKH (ANKH inorganic pyrophosphate transport regulator)
- CALHM1 (calcium homeostasis modulator 1)
- CALHM2 (calcium homeostasis modulator family member 2)
- CALHM3 (calcium homeostasis modulator 3)
- CALHM6 (calcium homeostasis modulator family member 6)
- CD47 (CD47 molecule)
- CR1 (complement C3b/C4b receptor 1 (Knops blood group))
- SLC17A9 (solute carrier family 17 member 9)
